NUAK1 (NUAK family kinase 1)
Homo sapiens, KEA3, prePPI library

Content: binding partners predicted by PrePPI

Interacting proteins (344):
CDK10, SKP1, EPHA4, PRKD2, CLK2, PLK2, MAPKAPK5, FGFR2, PRKG1, ABL1, PKN2, FYN, HECTD1, S100A8, LIMK2, MAP2K3, RIPK3, NRK, NEK9, HSP90AA1, GSK3B, MAP3K12, NEK8, MAPK8, SIK2,
FGFR1, PEAK1, PRKACA, APP, MAP3K1, CSNK1E, KSR2, YWHAB, BRSK1, NEK6, CCND2, ACVR1, CSNK2A2, MAPK6, RPS6KA6, MAP3K11, MAP2K7, RYR1, CAMK2D, CSNK2A1, CDK6, CDK3, CSNK1A1, PRKAR2A, GNAI2,
ALK, EP300, PRAG1, FES, CDK2, PRKAR1A, SPTAN1, PPP1R12A, MAP3K8, BMPR2, PIM3, EIF2AK4, LYN, PRKCH, TP53, MAPK11, EPHA2, PTK2B, RPS6KC1, CDKN2A, EPHB2, GSK3A, RIPK2, PRKAR2B, DYRK1A,
CDK9, MERTK, MKNK1, CSNK1A1L, BRSK2, RYK, PIK3R4, MAP4K3, PRKCQ, SRRM2, PRPSAP1, PRKCA, FN1, CHEK1, CDK1, CAMK2G, RAI14, ANKRD37, PDGFRA, MAP3K3, CAMK1D, FGFR3, NLK, DAPK2, PRKCB,
TRIB1, RND3, STK17A, MAPKAPK2, PRKAB2, DCLK2, MAPK10, ELAVL1, AKT3, CHUK, SGK1, SGK3, ROR1, PLK5, PPP1CC, ACVR1B, PIM1, MARK1, CDC42BPA, MAP4K5, TRIO, ITK, MACF1, STK32C, CCND1,
CASK, BTRC, CDC42BPB, MKNK2, ILK, GRK2, ANK2, PRKAA1, IGF1R, MAP2K6, PRKD3, ATM, KIT, MAP3K5, TGFBR2, PAK3, STK4, NRBP2, SNRK, LRRK1, USP9X, ANKRD63, MARK3, SFN, TRIB2,
DMPK, PRKACG, CDK14, ANKRD50, PRKCD, IRAK1, CDC42BPG, YWHAQ, PHKG2, PPP1R12C, SRC, MAP3K4, MAPK1, SLC25A24, MAPK3, NEK7, DAPK3, FGFR4, PAK1, STAT1, PRKAR1B, FBXW11, STK32B, TNNI3K, ATP1B1,
NEK3, SCYL1, PRKCE, TESK1, PPP1R12B, AXL, BMX, RPS6KA1, GNAQ, CDKL2, CASP6, ASB14, TGFBR1, ACVR1C, HIPK2, CDK5, GLIS3, KSR1, WNK4, CILK1, ROCK2, TEC, RAF1, MAP3K10, NOTCH1,
KRT77, MAP3K20, MAP3K14, RPS6KB2, SPEG, ERBB2, MARK4, RPS6KA5, DYRK1B, NEK4, CSK, MAP3K6, DAPK1, PDPK1, ANKK1, SRPK1, IKBKE, MAPK14, TSSK6, TTBK2, YWHAG, PLK1, PDGFRB, MAP2K2, BUB1B,
CDK11B, SRPK2, TAOK1, RPS6KA4, MYLK, ULK2, CAMK1, CDK4, HSP90AB1, MSN, AKT1, WNK2, PRKCG, YWHAH, MYLK2, JAK3, S100A9, DCLK1, MAPK7, CSNK2A3, GNB1, DDR2, YWHAZ, ROCK1, PAK2,
STK3, MAP4K4, PPP1CB, IKBKB, SMAD3, ROR2, MAP2K1, BMPR1B, ULK1, CAMK2B, STK38L, PSKH1, TRIB3, TANC1, RPS6KB1, BRAF, EZR, MATK, PRKAG2, ZEB2, MARK2, FLT1, YWHAE, PRKD1, EPHA3,
KALRN, MAST2, FBXO25, MAP3K13, CUL1, LATS2, CORO1C, EGFR, MAPK9, IRS1, MAP4K1, MAP3K2, TLK1, RPS6KA2, MASTL, OXSR1, TSSK1B, NRBP1, PRKCI, HIPK3, ABL2, CAMKK2, RAPGEF3, MAP3K7, PIN1,
PTK6, PKN1, LATS1, RIPK1, STK11, GRK5, PHKG1, GRK4, ITGB3, CAMK2A, GNAL, SCYL2, RPS6KA3, NUAK2, KDR, PRKACB, RUNX1T1, CDK5R1, PRKAA2, GARRE1, PSKH2, STK25, PLK3, NEK11, CAMKK1,
GNB4, PPP1R16A, LIMK1, PRKCZ, ITGA5, ARAF, MAST1, AURKA, JAK1, PRKG2, INSR, CSNK1D, GNB5, PKN3, PTK7, PAK4, DSTYK, JAK2, MAPK8IP3
